# SW756

Organism: Homo sapiens
Source: Harmonizome dataset COSMIC Cell Line Gene Mutation Profiles
Set type: cell line
Association: gene-cell line associations by mutation of gene in cell line
Measurement: gene mutation by data aggregation

disease: squamous cell carcinoma (Cell Line Ontology, CLO_0009223)

Genes (1030):
PAPLN, PIEZO2, GPT2, DENND4B, EPC1, RBM39, FLII, CDK7, ADGRA3, PLXNB3, RBP3, SLC37A1, CYP2R1, NR0B1, LAMB4, TANC1, SLC2A1, BMX, HMGCR, BCAS3, MET, MCM2, RABGGTA, DDR1, TCF19,
AP3B2, IFT70A, SLITRK5, CTAGE1, ACAP3, PLCD3, RASAL3, PCYT1A, HERC1, CNNM1, RNASEH2C, MRFAP1L1, ZNF225, CYP20A1, TTBK1, YWHAQ, NF1, BDP1, MPO, HAVCR1, FANCC, CAMK2B, SH3TC1, RTL3, USP43,
TRIM26, POU2F1, METAP1, ZYG11A, TMEM239, NET1, CCNT1, SPAG6, LZIC, SLC35E1, MAGEB10, CMAHP, DPYD, PWWP2A, ZC3H15, PDLIM4, CATSPERG, OBSCN, TAS2R41, MYH2, MAP3K2, RAB7A, NAV3, C2CD2L, EIF4G1,
LRRN3, PPP4R3B, ZNF35, ITGBL1, DMGDH, RABL6, FRRS1, CARD11, FZD5, SLC2A4, OR10K1, NEURL1, DYRK4, LILRB5, MMP10, BCOR, CAPN13, PCDHA13, MAST1, OR4N4, PPP1R12B, APPL1, OR1K1, DNAAF5, UBR5,
LPAR1, PIGO, EIF4G2, RNF43, ANKRD11, PDHB, FCAMR, ANAPC5, TACR2, CC2D2A, BRDT, DSPP, MYH10, ADI1, AHCYL1, WDR24, KLHL7, AMN1, UGT3A2, PYGL, MYO5A, GALNT7, CNPY4, TICAM1, PLPP1,
EIF2A, DDX5, USP17L2, PRSS54, MYOM1, MYO1B, PPP1R13B, FAM135A, GPBP1, ECE2, HOXD9, ATAD2B, TEX11, OR13H1, CSPG5, SEL1L2, PAK3, ELP2, BRD3, CYP2D6, TKFC, NID2, CNOT8, RIMS2, COL12A1,
DLG5, CDK13, LAMB1, CCDC50, BNIPL, GLDC, SERF2, UBE3C, IVL, SLC6A12, GPRASP3, SERPINA12, ADAM10, GNAT3, GABPA, THADA, OR10J3, NCOA4, HACL2, EPHA3, ZCCHC12, COL4A2, ALPK2, ADH4, SVEP1,
USP35, FGF10, EPS8L3, TMEM255A, NUP155, ZCRB1, EIF5B, COL6A6, BCL3, MAPK3, TRIM45, ETV6, ZNF525, HCRTR2, PCDHGB2, HPGD, CATSPERT, ARHGEF5, CRTC3, CNTNAP4, SLCO2A1, DRC10, SMNDC1, FBXL13, TAOK3,
VSTM4, RMND1, ZBTB45, CHD9, ERP44, ZNF280C, GGT6, SEMA4F, GARNL3, FUCA2, ZMIZ2, RAPGEF2, TOP2B, CFAP53, ST6GALNAC4, KIAA1614, BIRC6, HS3ST3A1, CHD6, FAAH2, OTOGL, TGM2, MYBL2, EPN1, MED18,
MYO6, MUC4, PEAK1, ZNF514, ZNF555, SLC35F3, PDLIM3, SULF1, TMEM231, HS1BP3, SAMD7, NQO1, ZMYM6, TSC22D1, LTBP1, GMPR, RP1L1, IKBKE, STX17, SYNE1, LPIN3, QRICH1, TMEM163, CLINT1, GPR83,
PRODH, SLC22A25, PDHA1, SLC13A3, LPO, MGAT5, CALCOCO1, ULK1, BBS7, CARD6, RGPD2, CASP9, TTC39B, TDRD1, SNW1, MUC12, FNBP1L, FHIP1B, ANKRD7, BTNL3, FLRT3, FUZ, BRAP, MTMR12, POLR2E,
C1QTNF3, HLA-A, MYPN, COL13A1, ISOC1, ACACA, KIRREL2, MAGI2, ACAD11, SLC9C1, MAGEC1, DSG3, RABGEF1, ARHGAP44, NXN, USP13, ZBBX, MGAM, MAST2, GPR139, LONP1, DST, SPAG17, ABCA10, XPO5,
CTU2, SPTBN1, GDAP1, CBFA2T2, CNTRL, RNASE13, IFRD2, DNAJC21, ANKRD36C, CUL9, CLCA1, AKAP8L, METTL22, CHD2, RGMB, DNAL4, FOXR1, ZNF540, CD1B, MBOAT7, DQX1, KCNAB2, KIF26B, KLF7, CSPG4,
ABCD3, HSD17B3, TXLNA, MED12, MMP19, TNS2, PRR23B, STAP2, LRRC8E, CTDP1, KIF5C, SEZ6L, EHMT2, UBQLNL, SARM1, ZFP30, ITPKC, PLCXD3, GDPD1, TMEM116, CCNF, FNTB, KCNS3, DCAF8L1, ZNF34,
TMC6, TBC1D31, TUBAL3, NLRP13, TMCC1, ATP6V0A1, VN1R4, SLCO1B3, PDE3A, DNM1L, TTC3, LINGO2, MAZ, BTBD16, GRIA4, KRT73, PASK, USP54, ANKFY1, GRM2, CHRNB4, TTF2, EXOC3L1, KIF12, PHTF1,
ZNF438, HEG1, POP1, DSG4, FNDC3B, COG1, MMP20, C6, ARID1A, ADD1, EMILIN3, PNPT1, SULT1A2, IGSF23, KIN, ABCA9, ABCA5, DNAJC5B, SUPT5H, CCR2, PPIA, LRP12, CPVL, ZSCAN32, PKD1L3,
TELO2, ZNF292, TRIML1, MYH8, CHST13, SRP68, IFT172, YEATS2, PCDH15, SUV39H2, BCO1, VIPR1, ZNF783, MSS51, ITPR2, UNK, CD53, HNRNPH1, CYFIP2, NXT2, CHIT1, ATP13A1, CNDP1, ZNF585B, TEAD4,
KDM4A, SLFN5, RIPK2, SLC38A5, ZBTB37, ZCCHC2, ZNF347, PRICKLE3, EVI5, HYDIN, GTF3A, WDR74, SRRT, TRPM5, OR10G9, FRMD4A, ASL, NXPH1, ORMDL3, ZWILCH, MUC19, FMO3, ZFYVE16, ANK2, VPS13C,
SYTL4, CCDC61, ZSCAN20, SCAP, CRCP, MTMR1, MAS1L, DPP7, SLC7A6, SRRM4, PRDM9, TEX261, ZNF646, TLR5, LCN9, SNX21, NFYB, GSAP, RP1, SOX9, PI16, CACNA2D3, KCTD4, TCFL5, SLC17A8,
DPEP3, KPNA7, SLC5A3, ASXL2, NFAT5, FMR1, PAQR8, OLR1, TASOR, CACNG2, CAMSAP2, ZNF502, UBA6, SEMA3F, GABRR1, SCGB2B2, FRAS1, NONO, AMBRA1, CRYL1, HTR3A, XKR8, MYO7A, RASEF, NMNAT1,
KRAS, TSPAN17, NR1D1, TRNT1, CENPF, TTK, OR2L2, COG8, TTYH1, PFKFB3, ALDH1A2, REV3L, H4C2, SDF4, GAPDH, SEC24A, LIX1, WNT3A, SLC18A3, ADAMTS1, DNAH5, IRF5, IL27RA, KCNK4, PWWP2B,
TRPM1, MUC6, OR2M4, ROS1, ZNF236, FAT4, MEGF9, NGFR, VWA8, CREBBP, PRPH, SCAI, NLRP10, LTK, PPP1R16A, ARHGAP12, ZNF112, TCF25, GOT1L1, TAS2R38, KCNT1, ELOA3DP, MAP3K9, ARL13B, PLCH2,
KIF13B, UBA2, RAD54L2, CLGN, MMP11, CAPN8, CYTH1, PSG8, ATP9A, CACNA1S, MAGEA12, ZNF81, L3MBTL3, GDA, RFPL4A, ANAPC2, IL9, FASN, FUT1, CUL7, SCN10A, DBF4B, MINK1, NEFL, ARHGEF11,
PCSK1, ZNF75A, LINGO3, DYNC1H1, ARAP3, AFAP1L2, GSN, FGD6, WDR31, LSM14B, EXOSC8, SIRPA, PLEKHG7, ZNF850, CDC42BPA, ACTL6A, PNLIP, HSPA1L, ANKFN1, HTR1A, WBP2NL, SLC17A4, DDX60, ANGEL1, NLGN3,
ADAMTS19, CACNB1, HTR1E, FAM171A2, KDR, SEMA4C, CSMD3, GUCY2F, TTC22, SECISBP2, DNAH8, SPARCL1, COBLL1, MYH7B, ZNF462, TEKT2, ITPRID1, HUWE1, FAM168A, CYFIP1, MARS1, GPATCH8, PCDHB11, ABCA7, ZFP14,
EYS, ADAMTSL2, PAQR6, FTMT, AHI1, CELA2A, IRX1, AP4M1, NAV1, CKMT2, RELCH, SETD5, LTBP2, SLC6A7, KLHDC1, MED12L, CFAP43, VPS33B, ARHGAP26, CIP2A, TNFRSF1A, LATS1, MECP2, CYLC2, MROH2A,
FTSJ3, CD83, TMEM168, CTNND1, ITGAE, NRROS, MAPK4, RPRD1A, BCL6B, CHCHD6, ABCC10, CACNA1B, LRP1, PSPH, LGR6, ARR3, FLNA, TDP1, PLEKHO1, ANO6, IQGAP3, CATSPER3, PKP4, CCNL1, GLI3,
OR52E2, TRIM66, TRIO, RPL14, CCPG1, HCK, SLC25A13, KDM6B, EDNRB, NOP16, DTX3, KCNK17, F8, LRRIQ4, CHCHD10, CHM, NFIA, SPG11, OR4D6, NUCB2, PCDHB18P, ZNF777, CEP250, FBH1, KLK11,
SGSM1, GLIPR1L2, LILRA4, GTF2I, DTX1, TYW1, ZNF529, ARHGEF9, HIRIP3, EGFL6, GFRA2, KBTBD3, GYS2, ATAT1, EP300, COL4A4, ABHD17B, CRYBB2, HSPG2, CCDC122, ZNF680, TMOD4, KCNK10, LHX5, MROH1,
SPRR2F, CUBN, VEZT, ABCF2, NCKAP5, CAND2, COMMD4, PCLO, BMPR1B, COL11A2, STS, PLEC, ASTN2, TAAR5, MFSD6, ERCC6, TTN, CLIC6, HDAC9, LYAR, PSD4, PCDH19, MYLIP, PDZD8, NPFFR1,
UBR7, CEP350, MRPL32, ZNF257, PXDNL, TIGD7, HEATR5B, PLXNA1, DOP1B, TTC9C, ATAD5, SLC4A11, LIG4, CRISPLD2, OTUD6B, TMTC2, ASGR2, ANXA10, VAT1L, ELP3, SIRPB2, FNDC4, ZFHX3, CD200R1L, BZW1,
ERRFI1, OR51E2, BNC2, GPRASP2, SHROOM1, PCDHGB7, RALGDS, FMR1NB, NRBF2, UNC13C, FDXR, SLC25A25, TRAPPC8, DTYMK, TLR4, SLC12A6, ADGRG4, SYTL5, FLG, CADPS2, LRRTM4, MATR3, OR10G4, COMP, RASGRF2,
SHANK3, PFKP, CSMD2, TJP1, ASGR1, PRKAR2A, PPM1G, OCEL1, CLDND1, SAMD9, NRCAM, APOH, INTS7, PCNX3, THAP9, ROCK1, YIPF4, RAB12, ZNF814, DNAJA1, SEMA3B, VWDE, SMO, STAMBP, TBCK,
DDX3X, TTC33, OSBPL10, HLA-DRB1, ZNF670, TRO, TECTA, KLHL30, SERPINF2, THUMPD3, ST18, TIAM1, ZNF788P, TYR, GRK7, POLR2C, FMN1, CC2D2B, ADAMTS7, SPEN, IFNGR2, DPT, TAF1, CES3, MAP4K2,
CEP290, SDK1, FCGBP, RELN, POU3F2, SIX5, ABCA13, DAZAP1, NUDT18, KITLG, MIDN, OASL, MRPL27, TM4SF1, POU3F1, OR10H5, CA5A, NTSR1, COL7A1, CRCT1, NRXN1, PDE4DIP, RPE, ITIH2, TECTB,
RSRC1, CKMT1A, ZNF229, MYOT, RSPH6A, ZNF551, DCLK2, SYT1, DIP2B, AJAP1, DGKG, PDZRN4, RTL9, SMYD2, P2RY6, OR6M1, STK32C, KRT83, USP25, CYP4F8, FOLH1, CBS, DDX47, MC2R, EPB42,
OR12D2, CSN3, NBEAL2, TRIP11, CLCN1, PYGB, SPTBN4, WASHC4, ITGA1, CTIF, DENND2B, WDR70, ZCWPW1, CHN2, HSDL2, DLEC1, CGREF1, HMGCLL1, STK11, ORC2, LRIT2, MARK1, HMCN1, HP, NAF1,
MORN4, CHRM1, NSRP1, LIMS2, ALS2, CACNG5, ITGAD, MLLT6, PLOD3, TCF4, SPATA20, LPA, RYR2, CCR8, OR10G7, ITGB1BP1, PPP1R12C, PER1, FMO2, ANXA5, TP73, NLRP1, ING4, SPDL1, ATRX,
EPS15L1, RYR3, RPS6KA5, FGD1, U2SURP, ANKRD6, COL6A3, TTI1, PCDHB15, UBA3, FNBP1, ABCC4, RUNX1T1, STXBP5L, TSC22D3, NKAP, SSX2IP, ANKRD35, CTCF, CYP1A1, RNF19A, OR4B1, PRSS53, HELZ, TARS2,
CHAMP1, AKAP13, MYO1A, ORC1, TRPA1, KIF18A, CDCP2, RPS6, ACAN, MMRN2, CNTN6, CFAP70, CACNA1E, TNXB, CCDC13, RABGAP1, ZNF541, RNF128, RIMS4, LRRC15, NAV2, PDLIM2, SHB, PRDM14, STARD9,
HASPIN, NID1, WDR37, CARS1, KLHDC8B, OR4N2, CLCN4, DNAH2, MTCP1, SLC13A2, SIPA1L1, CYP2A7, CD163, UBE3A, SLC22A7, BCCIP, HLA-C, TANGO6, PACSIN1, TMEM223, MICALL2, ERCC4, PPP2R2B, CPEB3, RREB1,
CASZ1, INTS11, CADM2, KIF21A, CRISPLD1
